Organism: Sus scrofa
Source: Gene Ontology annotations
Aspect: biological process
Evidence codes: IEA electronic annotation; ISS sequence or structural similarity

Genes annotated directly (3):
- RYR1 (ryanodine receptor 1): involved in, IEA; ISS
- RYR2 (ryanodine receptor 2): involved in, IEA
- CASQ2 (calsequestrin 2): involved in, IEA

GO term: cellular response to caffeine
Any process that results in a change in state or activity of a cell (in terms of movement, secretion, enzyme production, gene expression, etc.) as a result of a caffeine stimulus. Caffeine is an alkaloid found in numerous plant species, where it acts as a natural pesticide that paralyzes and kills certain insects feeding upon them.
Identifier: GO:0071313
Parent terms: is a response to caffeine; is a cellular response to alkaloid; is a cellular response to purine-containing compound
